hypoxanthine catabolic process
Rattus norvegicus, Gene Ontology annotations

The chemical reactions and pathways resulting in the breakdown of hypoxanthine, 6-hydroxy purine, an intermediate in the degradation of adenylate. Its ribonucleoside is known as inosine and its ribonucleotide as inosinate.

Identifier: GO:0009114
Synonyms: hypoxanthine breakdown; hypoxanthine catabolism; hypoxanthine degradation
Parent terms: is a purine nucleobase catabolic process; is a hypoxanthine metabolic process
Aspect: biological process
Evidence codes: IDA direct assay; IEA electronic annotation; ISO sequence orthology

Genes annotated directly (3):
- Urad (ureidoimidazoline (2-oxo-4-hydroxy-4-carboxy-5-) decarboxylase): involved in, ISO
- Urah (urate (5-hydroxyiso-) hydrolase): involved in, IEA
- Xdh (xanthine dehydrogenase): acts upstream of or within, IDA PMID:1619276; IDA PMID:3443108 | involved in, IDA PMID:232638; IDA PMID:3443108; IEA; ISO
